Organism: Mus musculus
Source: miEAA, GO Annotations indirect mature

microRNAs (50):
- mmu-miR-5626-3p
- mmu-miR-342-3p
- mmu-miR-3097-3p
- mmu-miR-3093-3p
- mmu-miR-3095-3p
- mmu-miR-466q
- mmu-miR-5119
- mmu-miR-466i-5p
- mmu-miR-128-3p
- mmu-miR-466k
- mmu-miR-1258-5p
- mmu-miR-6998-3p
- mmu-miR-7025-5p
- mmu-miR-129-5p
- mmu-miR-7220-5p
- mmu-miR-425-5p
- mmu-miR-672-3p
- mmu-miR-223-3p
- mmu-miR-297c-5p
- mmu-miR-717
- mmu-miR-133a-3p
- mmu-miR-362-3p
- mmu-miR-3069-3p
- mmu-miR-466l-5p
- mmu-miR-434-3p
- mmu-miR-27a-5p
- mmu-miR-363-5p
- mmu-miR-335-3p
- mmu-miR-467f
- mmu-miR-17-5p
- mmu-miR-692
- mmu-miR-329-3p
- mmu-miR-1933-3p
- mmu-miR-297b-5p
- mmu-miR-466d-5p
- mmu-miR-7018-5p
- mmu-miR-686
- mmu-miR-675-3p
- mmu-miR-491-5p
- mmu-miR-34a-5p
- mmu-miR-377-3p
- mmu-miR-669c-3p
- mmu-miR-466f-3p
- mmu-miR-34b-5p
- mmu-miR-125a-3p
- mmu-miR-1897-5p
- mmu-miR-297a-5p
- mmu-miR-5101
- mmu-miR-126a-5p
- mmu-miR-181a-5p

microRNA set: cellular response to ionomycin (GO:1904637)
